Set: type iii protein secretion system complex
Species: Homo sapiens
Database: Harmonizome dataset COMPARTMENTS Text-mining Protein Localization Evidence Scores
Description: A complex of approximately 20 proteins, most of which are located in the cytoplasmic membrane that carries out protein secretion in the bacterial type III secretion system; type III secretion also requires a cytoplasmic, probably membrane-associated ATPase. (Gene Ontology, GO_0030257)
Set type: cellular component
Association: protein-cellular component associations from automated text-mining of biomedical literature
Measurement: association by text-mining

Genes (117):
HRC, NLRC4, CD3E, CARD17P, SACK1H, YME1L1, TLR5, DDX3Y, DMBX1, HEMK1, TSPO, ATN1, COPB1, CHRDL1, MORF4, PARP1, NOL3, HIF3A, CDC42, NOD1, COPB2, TIGD1, ESCO2, IL1B, HECA,
CXCL8, DNAH8, PNPT1, ARPP21, NAIP, MYD88, HDAC11, CLPX, SLC19A3, LECT2, AURKAIP1, CLPP, AHNAK, EMP3, CD248, RPS3, TARP, TRH, RAC3, RAC1, CCNDBP1, STX2, IDI1, NLRP3, RPGR,
GPR162, IL10, IL17A, CD4, ZSCAN1, SERPINB6, SEC24A, SEC24B, NOD2, SLC19A2, NIPBL, NHERF2, SLC11A1, ADGRG1, HTRA1, RTN4R, TPBG, SCN10A, IL7R, TNF, MZF1, TLE5, RABAC1, PHB2, GOLGA2,
CTPS1, TMED10, CDSN, SHC2, HPX, MCHR1, YJU2B, RIPK1, PSCA, ZNF346, ANXA2, RELA, SHC1, CD79A, ADSL, NR2E3, IQGAP1, GLA, BAK1, PYCARD, SCTR, GRAP2, SLC26A3, DEFB4A, PKN1,
POU2F3, VIPR1, DHRS2, AKT1, PADI4, TLR4, GRM1, SLC16A1, TLR2, RHCE, GADD45B, TJP1, STX1A, COPE, WNK1, PRKN, SERPINA5
